Disease: congenital myopathy
Species: Homo sapiens
Database: GenCC gene-disease validity submissions
Identifier: MONDO:0019952

Genes (13):
- CACNA1S (calcium voltage-gated channel subunit alpha1 S): strong (autosomal dominant, Genomics England PanelApp); strong (autosomal recessive, Genomics England PanelApp); strong (semidominant, Illumina) PMID:9539432 PMID:28012042
- COL6A6 (collagen type VI alpha 6 chain): limited (autosomal recessive, Broad Center for Mendelian Genomics)
- DNAJB4 (DnaJ heat shock protein family (Hsp40) member B4): limited (autosomal dominant, Ambry Genetics)
- DST (dystonin): strong (autosomal recessive, LiferaOmics) PMID:40497796
- FXR1 (FMR1 autosomal homolog 1): strong (autosomal recessive, G2P) PMID:30770808 PMID:35393337
- HACD1 (3-hydroxyacyl-CoA dehydratase 1): definitive (autosomal recessive, ClinGen) PMID:10644438 PMID:12884002; strong (autosomal recessive, PanelApp Australia) PMID:15829503 PMID:23933735
- MYL1 (myosin light chain 1): limited (autosomal recessive, ClinGen) PMID:30215711
- RYR3 (ryanodine receptor 3): limited (autosomal recessive, PanelApp Australia) PMID:25262651 PMID:29498452
- SCN4A (sodium voltage-gated channel alpha subunit 4): strong (autosomal recessive, Genomics England PanelApp)
- TNNT3 (troponin T3, fast skeletal type): strong (autosomal recessive, G2P) PMID:29266598 PMID:33977145
- TPM2 (tropomyosin 2): moderate (autosomal recessive, Ambry Genetics)
- TTN (titin): limited (autosomal dominant, Ambry Genetics)
- TUBA4A (tubulin alpha 4a): moderate (autosomal dominant, PanelApp Australia)

Shown not to apply (1):
- RYR3 : disputed evidence (autosomal recessive, ClinGen) PMID:9384575 PMID:17412417
